Set: Vaccinia virus Ankara 17.4k hypothetical protein
Species: Homo sapiens
Database: Enrichr library Virus-Host PPI P-HIPSTer 2020
Set type: human proteins that interact, or are predicted to interact, with a virus or viral protein
Resource: http://phipster.org/

Genes (14):
SQSTM1 YWHAE SFN APP SRC GRB2 YWHAH YWHAG YWHAZ YWHAQ YWHAB BAG3 STAT1 STAT3
